Set: LIG3
Species: Homo sapiens
Database: Harmonizome dataset NURSA Protein-Protein Interactions
Description: ligase III, DNA, ATP-dependent. This gene is a member of the DNA ligase family. Each member of this family encodes a protein that catalyzes the joining of DNA ends but they each have a distinct role in DNA metabolism. The protein encoded by this gene is involved in excision repair and is located in both the mitochondria and nucleus, with translation initiation from the upstream start codon allowing for transport to the mitochondria and translation initiation from a downstream start codon allowing for transport to the nucleus. Additionally, alternate transcriptional splice variants, encoding different isoforms, have been characterized. [provided by RefSeq, Jul 2008] (NCBI Entrez Gene Database, 3980)
Link: http://www.ncbi.nlm.nih.gov/gene/3980
Set type: interacting protein
Association: protein-protein associations by co-occurrence of proteins in complexes recovered using IP-MS
Measurement: protein complex by immuno-precipitation followed by mass spectrometry

Genes (1):
XRCC1
